FKBP5
Homo sapiens, Harmonizome dataset NURSA Protein-Protein Interactions

FK506 binding protein 5. The protein encoded by this gene is a member of the immunophilin protein family, which play a role in immunoregulation and basic cellular processes involving protein folding and trafficking. This encoded protein is a cis-trans prolyl isomerase that binds to the immunosuppressants FK506 and rapamycin. It is thought to mediate calcineurin inhibition. It also interacts functionally with mature hetero-oligomeric progesterone receptor complexes along with the 90 kDa heat shock protein and P23 protein. This gene has been found to have multiple polyadenylation sites. Alternative splicing results in multiple transcript variants.[provided by RefSeq, Mar 2009] (NCBI Entrez Gene Database, 2289)

Link: http://www.ncbi.nlm.nih.gov/gene/2289
Set type: interacting protein
Association: protein-protein associations by co-occurrence of proteins in complexes recovered using IP-MS
Measurement: protein complex by immuno-precipitation followed by mass spectrometry

Genes (2):
CDC37, IKBKG
